regulation of stem cell population maintenance
Bos taurus, Gene Ontology annotations

Any process that modulates the frequency, rate or extent of stem cell population maintenance.

Identifier: GO:2000036
Parent terms: is a regulation of developmental process; is a regulation of multicellular organismal process
Regulates: regulates stem cell population maintenance
Child terms with annotated genes: negative regulation of stem cell population maintenance (1); positive regulation of stem cell population maintenance (4); regulation of somatic stem cell population maintenance (2)
Aspect: biological process
Evidence codes: IBA biological aspect of ancestor; IEA electronic annotation; ISS sequence or structural similarity

Genes annotated directly (3):
- PTN (pleiotrophin): involved in, ISS
- HMGA2 (high mobility group AT-hook 2): involved in, ISS
- CNOT3 (CCR4-NOT transcription complex subunit 3): involved in, IBA; IEA

Genes annotated directly: involved in, IEA (4):
CNOT1, CNOT2, ELAVL1, WDR43

Further genes annotated to more specific terms (6):
SIRT6, PRDM14, LOXL2, MYC, TP63, BCLAF3
